Organism: Candida albicans SC5314
Source: Gene Ontology annotations
Aspect: cellular component
Evidence codes: IBA biological aspect of ancestor

Genes annotated directly (1):
- GCV3: part of, IBA

GO term: glycine cleavage complex
A protein complex that catalyzes the reversible oxidation of glycine. In E. coli, it has four components: dihydrolipoamide dehydrogenase, glycine dehydrogenase (decarboxylating), lipoyl-GcvH-protein and aminomethyltransferase, also known as L, P, H, and T.
Identifier: GO:0005960
Synonyms: glycine cleavage system; glycine decarboxylase complex; glycine dehydrogenase (decarboxylating) complex; glycine synthase complex
Parent terms: is a oxidoreductase complex; is a transferase complex
